# Glycogen storage disease due to acid maltase deficiency, infantile onset

Organism: Homo sapiens
Source: DisGeNET, all sources
Class: Disease or Syndrome

Score 0.3 or more (1):
GAA

Score below 0.1, mostly text-mined (6):
- SI (sucrase-isomaltase)
- MGAM (maltase-glucoamylase)
- BMP1 (bone morphogenetic protein 1)
- ELF3 (E74 like ETS transcription factor 3)
- GPT (glutamic--pyruvic transaminase)
- MT-ND5 (mitochondrially encoded NADH dehydrogenase 5)

UMLS: C3888924
